Organism: Homo sapiens
Source: DisGeNET, all sources
Class: Neoplastic Process

Score below 0.1, mostly text-mined (11):
BMI1 CRK MAPK14 MAPK1 MAPK9 AIMP2 GRAP2 AHSA1 RNF19A POLDIP2 COMMD3-BMI1

Disease: Chronic myeloid leukaemia transformation
UMLS: C2242704
